Organism: Homo sapiens
Source: Alliance of Genome Resources disease annotations
Evidence codes: IAGP association of genotype and phenotype

Associated genes (1):
- NAGA (alpha-N-acetylgalactosaminidase): implicated, IAGP

Disease: Schindler disease type 1
A Schindler disease characterized by infantile onset of neuroaxonal dystrophy that has material basis in homozygous or compound heterozygous mutation in the NAGA gene on chromosome 22q13.2.
Identifier: DOID:0112318
Synonyms: Alpha-Galactosidase B Deficiency; Alpha-Galnac Deficiency, Schindler Type; Alpha-N-acetylgalactosaminidase deficiency, type 1; Alpha-N-Acetylgalactosaminidase Deficiency, Type I; Angiokeratoma Corporis Diffusum-Glycopeptiduria; Galb Deficiency
Parent terms: is a Schindler disease; is a neuroaxonal dystrophy
